Organism: Homo sapiens
Source: Enrichr library DisGeNET
Set type: genes associated with a disease
Resource: https://www.disgenet.org

Genes (27):
- ORAI1 (ORAI calcium release-activated calcium modulator 1)
- DMPK (DM1 protein kinase)
- TPM2 (tropomyosin 2)
- DES (desmin)
- SELENON (selenoprotein N)
- CNBP (CCHC-type zinc finger nucleic acid binding protein)
- TTN (titin)
- MTMR12 (myotubularin related protein 12)
- SPEG (striated muscle enriched protein kinase)
- ACTA1 (actin alpha 1, skeletal muscle)
- MIP (major intrinsic protein of lens fiber)
- TPM3 (tropomyosin 3)
- WASL (WASP like actin nucleation promoting factor)
- MTMR2 (myotubularin related protein 2)
- ACHE (acetylcholinesterase (Yt blood group))
- CCDC78 (coiled-coil domain containing 78)
- PLEK (pleckstrin)
- DNM2 (dynamin 2)
- CHAT (choline O-acetyltransferase)
- STIM1 (stromal interaction molecule 1)
- MTM1 (myotubularin 1)
- RYR1 (ryanodine receptor 1)
- MYH7 (myosin heavy chain 7)
- BIN1 (bridging integrator 1)
- AMPH (amphiphysin)
- MTMR14 (myotubularin related protein 14)
- MYF6 (myogenic factor 6)

Gene set: Centronuclear myopathy
